Organism: Caenorhabditis elegans
Source: Gene Ontology annotations
Aspect: cellular component
Evidence codes: EXP inferred from experiment; IBA biological aspect of ancestor; IDA direct assay; IEA electronic annotation; ISS sequence or structural similarity

Genes annotated directly (78):
- aat-6 (Amino acid transporter protein 6): located in, IDA PMID:22916205; IEA
- aff-1 (Cell fusion protein aff-1): located in, EXP PMID:21350017; IEA
- ajm-1 (Apical junction molecule;Apical junction molecule ajm-1): located in, EXP PMID:11715019; EXP PMID:27623382; IEA
- aqp-4 (Aquaporin): located in, IDA PMID:17229810
- bli-3 (Dual oxidase 1): located in, ISS; IEA
- catp-5 (Cation-transporting ATPase;Cation-transporting ATPase catp-5): located in, IDA (part of intestinal cell) PMID:19762559; IEA
- cav-2 (Caveolin-2): located in, IDA PMID:19158391; IEA
- ccm-3 (Programmed cell death protein 10 homolog): located in, EXP PMID:25743393; IEA
- chc-1 (putative clathrin heavy chain 1): located in, IDA PMID:19151157
- che-14 (SSD domain-containing protein): located in, IDA PMID:10996790
- cnt-1 (ANK_REP_REGION domain-containing protein;Arf-GAP with coiled-coil, ANK repeat and PH domain-containing protein 2;Truncated cnt-1): located in, EXP PMID:22869721; IEA
- csq-1 (Calsequestrin): located in, IDA PMID:11058082
- dcar-1 (G-protein coupled receptors family 1 profile domain-containing protein): located in, IDA (part of hyp7 syncytium) PMID:25086774
- doxa-1 (Dual oxidase maturation factor 1): located in, ISS; IEA
- egg-6 (Leucine-rich repeat-containing protein egg-6): located in, EXP PMID:22278925; IEA
- egl-26 (Egg-laying defective protein 26): located in, EXP PMID:11784109; IDA PMID:17560977; IEA
- erm-1 (Moesin/ezrin/radixin homolog 1): located in, IDA (part of intestine) PMID:22797597
- exc-4 (Chloride intracellular channel exc-4): is active in, IBA | located in, IDA PMID:14684823; IDA PMID:16737711
- exl-1 (Chloride intracellular channel exl-1): is active in, IBA | located in, IDA PMID:16737711
- gck-1 (Germinal center kinase 1;non-specific serine/threonine protein kinase): located in, EXP PMID:25743393; IEA
- grl-7 (Ground-like domain-containing protein): located in, IDA PMID:33872306
- hmit-1.1 (Proton myo-inositol cotransporter hmit-1.1): is active in, IBA | located in, IDA PMID:21679696; IEA
- hmit-1.2 (Proton myo-inositol cotransporter hmit-1.2): is active in, IBA | located in, IDA PMID:21679696; IEA
- hmit-1.3 (Proton myo-inositol cotransporter hmit-1.3): is active in, IBA | located in, IDA PMID:21679696; IEA
- ifb-1 (Intermediate filament protein ifb-1): located in, IDA (part of excretory cell) PMID:23334499
- kcc-3 (Amino acid permease;Potassium/chloride cotransporter 3): is active in, IBA | located in, IDA (part of amphid sheath cell; adjacent to AFD) PMID:27062922
- kri-1 (FERM domain-containing protein): located in, IDA PMID:16530050
- let-23 (Receptor tyrosine-protein kinase let-23;receptor protein-tyrosine kinase): located in, IDA PMID:10359617; EXP PMID:32053105; IDA PMID:8612272; IEA
- let-4 (Leucine-rich repeat-containing protein let-4): located in, EXP PMID:22278925; IEA
- let-653 (Protein let-653): located in, EXP PMID:27482894; EXP PMID:33141826; IEA
- lin-12 (lin-12/Notch intracellular domain): located in, IDA PMID:16236769; EXP PMID:32053105; IDA PMID:9671583; IEA
- lnkn-1 (Protein linkin): located in, IDA PMID:25437307; IEA
- lrp-1 (Low-density lipoprotein receptor-related protein): located in, IDA PMID:9876188
- mtm-1 (Phosphatidylinositol-3,5-bisphosphate 3-phosphatase mtm-1): located in, EXP PMID:21490059; IEA
- mtm-6 (Phosphatidylinositol-3,5-bisphosphate 3-phosphatase MTMR6;phosphatidylinositol-3,5-bisphosphate 3-phosphatase): located in, IDA PMID:12788949; IDA PMID:14565969; IEA
- mtm-9 (Myotubularin-related protein 9): located in, IDA PMID:14565969
- myrf-1 (Myelin regulatory factor homolog 1, N-terminal): located in, EXP PMID:33950834; IEA
- myrf-2 (Myelin regulatory factor homolog 2, N-terminal): located in, EXP PMID:33950834; IEA
- nekl-3 (Serine/threonine-protein kinase nekl-3): located in, IDA (existence overlaps WBls:0000003; part of P8.pp) PMID:25523392
- nhx-2 (Na(+)/H(+) exchanger protein 2): located in, IDA PMID:12939266; IEA
- noca-1 (Non-centrosomal microtubule array protein 1): located in, EXP PMID:26371552; IEA
- nrfl-1 (Na(+)/H(+) exchange regulatory cofactor-like protein nrfl-1): is active in, IBA | located in, IDA PMID:22916205; IEA
- orai-1 (Protein orai): located in, IDA PMID:17218360
- osm-11 (Notch ligand osm-11): located in, EXP PMID:18700817; IEA
- pan-1 (P-granule-associated novel protein 1): located in, EXP PMID:22342905; EXP PMID:23682709; EXP PMID:33950834; IEA
- pat-12 (Protein pat-12): located in, EXP PMID:21130760; IEA
- pept-1 (Peptide transporter family 1): is active in, IBA | located in, IDA PMID:12939266; IDA PMID:22634595; IEA
- pgp-1 (Multidrug resistance protein pgp-1): located in, IDA (part of intestinal cell) PMID:21949650; IDA PMID:22634595; IDA PMID:7743993
- pgp-3 (Multidrug resistance protein pgp-3): located in, IDA PMID:7743993
- pkc-3 (Protein kinase C-like 3): located in, IDA PMID:9422779
- ptc-3 (Protein patched homolog 3): located in, IDA PMID:21215260; IEA
- ptr-18 (Patched-related protein 18): located in, IDA PMID:33872306; IEA
- rab-11.1 (Ras-related protein rab-11.1): located in, EXP PMID:24843160; IEA
- rab-8 (Ras-related protein Rab-8A): located in, IDA (part of intestinal cell) PMID:17597763
- rhr-2 (Ammonium transporter AmtB-like domain-containing protein): is active in, IDA (part of hypodermal cell) PMID:26872996
- sgk-1 (Serine/threonine-protein kinase sgk-1): located in, EXP PMID:26115433; IEA
- sid-2 (Systemic RNA interference defective protein 2): located in, IDA PMID:17563372; IEA
- sma-1 (Spectrin beta chain): located in, IDA PMID:15890334
- smf-1 (NRAMP-like transporter smf-1): located in, IDA PMID:19924247; IEA
- smf-2 (NRAMP-like transporter smf-2): located in, IDA PMID:19924247; IEA
- smf-3 (NRAMP-like transporter smf-3): located in, IDA PMID:19924247; IEA
- snap-29 (Soluble NSF attachment protein 29): located in, IDA PMID:21545795
- spv-1 (F-BAR domain-containing protein;Spermathecal Physiology Variant): is active in, IDA (part of spermathecal cell) PMID:25532891
- sulp-4 (STAS domain-containing protein): located in, IDA PMID:15814591
- sulp-5 (STAS domain-containing protein): located in, IDA PMID:15814591
- tat-1 (Phospholipid-transporting ATPase tat-1): located in, IDA PMID:18939953
- toca-1 (Transducer of Cdc42-dependent actin assembly protein 1 homolog): located in, EXP PMID:19798448; EXP PMID:25775511; IEA
- trx-3 (protein-disulfide reductase): located in, IDA (part of intestinal cell) PMID:24316195
- tsp-14 (Tetraspanin-14): located in, EXP PMID:35089916; IEA
- ttm-1 (Zinc transporter ttm-1): located in, EXP PMID:23717214; IEA
- vang-1 (Vang-like protein): located in, IDA PMID:20004187
- vha-17 (V-type proton ATPase subunit e): located in, IDA PMID:15866168; IEA
- vha-20 (Renin receptor-like C-terminal transmembrane spanning segment domain-containing protein): is active in, IDA (part of intestinal cell) PMID:26667573
- vha-5 (V-type proton ATPase 116 kDa subunit a 2): located in, EXP PMID:11441002; IDA (part of hypodermal cell; part of excretory canal) PMID:16785323; IEA
- vha-6 (V-type proton ATPase 116 kDa subunit a 3): located in, EXP PMID:11441002; IDA PMID:19741196; IEA
- vha-8 (V-type proton ATPase subunit E): located in, EXP PMID:12853134; IDA PMID:16785323; IEA
- vps-33.1 (Vacuolar protein sorting-associated protein 33A): located in, EXP PMID:25273556; IEA
- wts-1 (Serine/threonine-protein kinase WARTS homolog): located in, EXP PMID:19605499; IDA (part of intestinal cell) PMID:19737560; IEA

Genes annotated directly: is active in, IBA (19):
- F10E7.9 (Amino acid permease/ SLC12A domain-containing protein)
- pept-2 (Peptide transporter family 2)
- kcc-1 (K+/Cl-Cotransporter;Solute carrier family 12 member 6)
- chs-1 (Chitin synthase chs-1)
- chs-2 (Chitin synthase chs-2;chitin synthase)
- nkcc-1 (Solute carrier family 12 member 1;Solute carrier family 12 member 9)
- aex-6 (small monomeric GTPase)
- kcc-2 (K+/Cl-Cotransporter)
- T04B8.5 (Solute carrier family 12 member 9)
- cutl-24 (ZP domain-containing protein)
- prmn-1 (PRoMiNin (5-transmembrane domain glycoprotein) homolog)
- par-3 (PDZ domain-containing protein;Partitioning defective protein 3)
- cutl-29 (ZP domain-containing protein)
- cutl-26 (ZP domain-containing protein)
- B0303.11 (Solute carrier family 12 protein B0303.11)
- cutl-20 (ZP domain-containing protein)
- pept-3 (Peptide transporter 3)
- pxf-1 (Rap guanine nucleotide exchange factor;Rap guanine nucleotide exchange factor 2)
- amn-1 (Protein amnionless)

Genes annotated directly: located in, IEA (8):
clec-78, dlg-1, duox-2, lpd-3, pgp-14, toc-1, Y46G5A.29, ZK563.2

Complexes and other annotated entities (1):
- MTM6-MTM9 myotubularin lipid phosphatase complex: located in, IDA PMID:14565969

Further genes annotated to more specific terms (3):
gpa-12, arf-6, asp-1

GO term: apical plasma membrane
The region of the plasma membrane located at the apical end of the cell.
Identifier: GO:0016324
Parent terms: is a plasma membrane region; part of apical part of cell
Child terms with annotated genes: brush border membrane (1); external side of apical plasma membrane (2); cytoplasmic side of apical plasma membrane (6)
